male pigmentation (GO:0048094)
Drosophila melanogaster, FlyEnrichr library GO Biological Process GeneRIF

Set type: genes linked to the term through PubMed papers that mention both

Genes (10):
- ArfGAP1 (ADP-ribosylation factor GTPase activating protein 1)
- Atg2 (Autophagy-related 2)
- bab1 (bric a brac 1)
- bab2 (bric a brac 2)
- Desat1 (Desaturase 1)
- g (garnet)
- rk (rickets)
- Sxl (Sex lethal)
- mTor (mechanistic Target of rapamycin)
- w (white)
